Disease: Parkinson disease 11, autosomal dominant, susceptibility to
Species: Homo sapiens
Database: GenCC gene-disease validity submissions
Identifier: MONDO:0011896

Genes (1):
- GIGYF2 (GRB10 interacting GYF protein 2): limited (autosomal dominant, Ambry Genetics); moderate (autosomal dominant, Genomics England PanelApp); limited (unknown, Labcorp Genetics (formerly Invitae)) PMID:12638082 PMID:18358451; limited (autosomal dominant, PanelApp Australia) PMID:18358451 PMID:19250854
